Set: Angina Pectoris
Species: Homo sapiens
Database: Harmonizome dataset CTD Gene-Disease Associations
Description: Paroxysmal chest pain that occurs with exertion or stress and is related to myocardial ischemia. (Human Phenotype Ontology, HP_0001681)
Link: http://ctdbase.org/detail.go?type=disease&acc=MESH:D000787
Set type: disease
Association: gene-disease associations by manual literature curation
Measurement: association by literature curation

Genes (394):
AVP, PLAU, REN, AGT, CASP3, NPPA, ADRB2, MAPK3, MAPK1, TNF, FOS, ADRB1, BAX, EDN1, IL6, BCL2, NOS3, IL1B, NOS2, CCL2, VEGFA, TGFB1, NPPB, AKT1, EGR1,
CAT, SLC22A2, CXCL8, ABCB1, HMOX1, FAS, JUN, NFKBIA, RELA, CYP3A4, MMP2, PTGS2, ABCB11, KCNH2, CALCA, IL10, ADRB3, SLC22A1, ABCC2, SOD2, CDK2, EGFR, BCL2L1, MYH7, INS,
FASLG, MYC, TP53, CASP9, CYP2C9, MPO, COL1A1, VCAM1, CYCS, ACE, IFNG, SERPINE1, HSPA5, NFKB1, CTNNB1, LEP, MMP9, IL4, G6PD, THBS1, FGF2, PARP1, MAPK8, GFAP, CFLAR,
EDNRB, GNAS, DDIT3, PPARA, ALB, GSK3B, SOD1, CASP8, GSTP1, ADRA1B, CASP7, NR1I2, IL1A, ICAM1, CDKN1B, CEBPB, NOS1, CCND3, OXT, CYP1A2, CDKN1A, PCNA, ACTA2, MAP2K1, SPP1,
CCN2, CYP1A1, SLC22A3, PLAT, CD44, ATP2A2, GJA1, CASP6, VIM, CLU, NR3C1, IGF1, ATP1A1, BDNF, GCG, ALDH1A1, CREB1, ODC1, ABCC1, CCND1, PPP1R15A, HIF1A, TNFRSF1A, TIMP1, PTGS1,
STAT3, CCL3, NGF, FOXO3, CYP2C8, GADD45A, APOE, CAV1, ATF3, MAPK14, FKBP1B, RPS6KB1, RB1, PRKCD, CP, PPARG, DUSP1, TNFSF10, CRH, CYP3A5, GCLC, LHB, CITED2, CCNE1, PRKCA,
IL2, CYP2B6, PRL, SLC2A1, MYL9, GCLM, F3, RAMP1, CYP2D6, CFTR, JUNB, TMSB4X, GDF15, CREBBP, TIMP2, HBEGF, GPX1, CCL5, CASP1, EPO, ACO2, PTK2, SLC8A1, ADM, ABCC4,
F2, GSR, AXL, TAC1, CDH1, HSPB1, TNNI3, SLC22A5, MAP2K2, GSN, CREM, AGTR2, FOXO1, COL3A1, TCF7L2, IL1RN, TGFB2, MAOA, EIF4EBP1, ACTA1, SLC29A1, MMP1, NUPR1, TYMP, FN1,
GATA4, BAD, ABCC3, UGT1A1, XDH, GAL, HRAS, GADD45G, MCL1, BDKRB2, CDK1, EDNRA, POMC, ADRA2A, CYP2E1, ADIPOQ, STAR, TNFRSF10B, CALR, TUBA4A, ALDH2, ABCG2, CDK4, FASN, DEPP1,
GRK2, RHOA, NOX1, CYBA, CYBB, KNG1, BID, BCL2L11, MTOR, ASNS, GAMT, CCNA2, RRM2, SLC22A4, THY1, NPY, HBB, RPL6, BAK1, IL12B, KCNA5, BSCL2, NCF1, SGK1, IKBKB,
CXCR4, CCND2, IL12A, ERBB2, MGMT, ID2, ACTB, COL18A1, SLC22A6, PMAIP1, SESN1, FDFT1, IGF1R, DDIT4, MMP3, CYP1B1, DES, COL1A2, CES2, HERPUD1, EMP3, ARL6IP5, KLK1, RRAS2, TH,
HSPA1A, LPL, CAPN2, ADRA1A, BNIP3, BDH1, BIRC5, PLA2G4A, TXN, PRKCE, PHYH, TYMS, PENK, STMN1, PKM, CA2, GSTT2, CEBPA, INHBE, SAT1, RYR2, EGF, ADRA1D, BIRC3, TRAF2,
NR1I3, BIRC2, AOC1, GUCY1B1, CCNB1, TPI1, WIPI1, FSHB, AQP2, NEFL, S100A6, SFTPB, GEM, TSHB, GSTM1, BTG1, KLF4, IL5, IL18, G0S2, CDC6, ALAS2, TFPI, NR2F2, KIF1B,
APP, STAT1, NOX4, NAB1, NRP1, MSMO1, ECHS1, DPYD, LMNA, KLHL24, GOLGA8A, TRIB3, TFRC, SREBF1, SP1, ATF4, OLR1, PPARGC1A, CXCL1, TAGLN, FKBP5, KCND2, CANX, TPM1, CD40LG,
KCNJ11, EHMT2, CD274, CTSD, PER1, SQLE, DMD, HSP90AA1, IGFBP5, KLF6, SELL, CXCL12, POR, FANCG, PPBP, CHAC1, PPARD, RPS6, EIF2A, AK3, PDIA4, CACNA1E, TRPC1, RAP1A, PTPRK,
PPIB, MAPK9, ARG1, ACAA1, RGS2, TNFAIP3, MT1A, UCP1, RBM17, ETFB, DCT, AKT2, MME, PLCG1, IGFBP4, ABCC5, STAT5B, ABCA1, APAF1
